# regulation of fatty acid metabolic process

Organism: Mus musculus
Source: miEAA, miRPathDB GO Biological process mature

microRNAs (5):
- mmu-miR-697
- mmu-miR-1936
- mmu-miR-3074-2-3p
- mmu-miR-151-5p
- mmu-miR-5110
